# GO0009416 response to light stimulus

Organism: Homo sapiens
Source: miEAA, miRWalk GO mature

microRNAs (31):
hsa-let-7b-5p hsa-let-7c-5p hsa-miR-101-3p hsa-miR-106b-5p hsa-miR-1226-3p hsa-miR-124-3p hsa-miR-125a-5p hsa-miR-1301-3p hsa-miR-155-5p hsa-miR-16-5p hsa-miR-17-5p hsa-miR-183-5p hsa-miR-186-5p hsa-miR-193b-3p hsa-miR-196a-5p hsa-miR-196b-5p hsa-miR-199a-3p hsa-miR-199a-5p hsa-miR-23a-3p hsa-miR-25-3p hsa-miR-26b-5p hsa-miR-30a-5p hsa-miR-324-3p hsa-miR-324-5p hsa-miR-326
hsa-miR-328-3p hsa-miR-331-3p hsa-miR-335-5p hsa-miR-484 hsa-miR-615-3p hsa-miR-663a
